Stem cells, Cornea
Homo sapiens, singleCellBase

Subtypes: Limbal stem cell (lsc)
Papers: Single-cell transcriptomics identifies limbal stem cell population and cell types mapping its differentiation trajectory in limbal basal epithelium of Human cornea
Tissue: Cornea

Markers, PMID 33388438 (3):
POSTN, TCF4, A2M
